Tobacco mosaic virus strain Rakkyo: curated Gene Ontology annotations
Source: UniProt-GOA
Evidence codes: ISS sequence or structural similarity

double-stranded DNA binding (molecular function, GO:0003690)
- MP (Movement protein): enables, ISS

host cytoskeleton (cellular component, GO:0044163)
- MP: located in, ISS
